Organism: Mus musculus (genes given as human orthologs)
Source: Harmonizome dataset MPO Gene-Phenotype Associations
Set type: phenotype
Association: gene-phenotype associations from phenotyping studies of knockout mice
Measurement: association by various assays depending on phenotype

Genes (42):
- ADAM17 (ADAM metallopeptidase domain 17)
- ADORA2B (adenosine A2b receptor)
- AOC3 (amine oxidase copper containing 3)
- BMAL1 (basic helix-loop-helix ARNT like 1)
- CCR1 (C-C motif chemokine receptor 1)
- CCR2 (C-C motif chemokine receptor 2)
- CCR5 (C-C motif chemokine receptor 5)
- CD44 (CD44 molecule (IN blood group))
- CDH5 (cadherin 5)
- CHST4 (carbohydrate sulfotransferase 4)
- CTTN (cortactin)
- CXCR3 (C-X-C motif chemokine receptor 3)
- CYTIP (cytohesin 1 interacting protein)
- EDIL3 (EGF like and discoidin domains 3)
- ESAM (endothelial cell adhesion molecule)
- F2RL1 (F2R like trypsin receptor 1)
- F3 (coagulation factor III, tissue factor)
- FAS (Fas cell surface death receptor)
- FUT4 (fucosyltransferase 4)
- FUT7 (fucosyltransferase 7)
- GALNT1 (polypeptide N-acetylgalactosaminyltransferase 1)
- GCNT1 (glucosaminyl (N-acetyl) transferase 1)
- GNAI2 (G protein subunit alpha i2)
- ICAM1 (intercellular adhesion molecule 1)
- ITGA4 (integrin subunit alpha 4)
- ITGAL (integrin subunit alpha L)
- ITGAM (integrin subunit alpha M)
- ITGB7 (integrin subunit beta 7)
- LILRB4 (leukocyte immunoglobulin like receptor B4)
- LSP1 (lymphocyte specific protein 1)
- NOS1 (nitric oxide synthase 1)
- NOS3 (nitric oxide synthase 3)
- S100A9 (S100 calcium binding protein A9)
- SELE (selectin E)
- SELL (selectin L)
- SELP (selectin P)
- SELPLG (selectin P ligand)
- SLC35C1 (solute carrier family 35 member C1)
- ST3GAL4 (ST3 beta-galactoside alpha-2,3-sialyltransferase 4)
- ST3GAL6 (ST3 beta-galactoside alpha-2,3-sialyltransferase 6)
- TLR2 (toll like receptor 2)
- VIM (vimentin)

Gene set: abnormal cellular extravasation
any anomaly in the migration of leukocytes from the blood vessels into the surrounding tissue (Mammalian Phenotype Ontology, MP_0009858)
Link: http://www.informatics.jax.org/searches/Phat.cgi?id=MP:0009858
